GOBP_VESTIBULOCOCHLEAR_NERVE_DEVELOPMENT
Homo sapiens, MSigDB 2026.2.Hs, GO biological process

vestibulocochlear nerve development

Exact source: GO:0021562

Members (9):
- ATP8B1 (ATPase phospholipid transporting 8B1)
- CHRNB2 (cholinergic receptor nicotinic beta 2 subunit)
- DCANP1 (dendritic cell associated nuclear protein 1)
- NEUROG1 (neurogenin 1)
- NPR2 (natriuretic peptide receptor 2)
- NRP1 (neuropilin 1)
- NRP2 (neuropilin 2)
- PAX2 (paired box 2)
- TIFAB (TIFA inhibitor)
